# abnormal mitotic spindle assembly checkpoint

Organism: Mus musculus
Source: Mouse Genome Informatics, Mammalian Phenotype annotations of single-gene genotypes

an anomaly in the process that normally prevents inaccurate segregation of chromosome by inhibiting cell-cycle progression in response to a signal generated by mitotic spindle damage or by chromosomes that have not attached to microtubules

Genes whose perturbation gives this phenotype (7):
- Bub1 (BUB1, mitotic checkpoint serine/threonine kinase): Bub1<tm1.1Tvd>/Bub1<tm1.1Tvd> PMID:19117986
- Bub1b (BUB1B, mitotic checkpoint serine/threonine kinase): Bub1b<Gt(neo-btk)1Dai>/Bub1b<+> PMID:14744753; Bub1b<tm1.1Jvd>/Bub1b<+> PMID:31738183; Bub1b<tm3.1Jvd>/Bub1b<+> PMID:31738183; 4 more
- Kif18a (kinesin family member 18A): Kif18a<gcd2>/Kif18a<gcd2> PMID:25824710
- Lmna (lamin A): Lmna<Dhe>/Lmna<+> PMID:21464947
- Mad1l1 (MAD1 mitotic arrest deficient 1-like 1): Mad1l1<tm1.1Ktj>/Mad1l1<+> PMID:17210695
- Mad2l1 (MAD2 mitotic arrest deficient-like 1): Mad2l1<tm1Sorg>/Mad2l1<tm1Sorg> PMID:10892650
- Wdr62 (WD repeat domain 62): Wdr62<Gt(AF0003)Wtsi>/Wdr62<Gt(AF0003)Wtsi> PMID:24875059

Identifier: MP:0009762
Synonyms: abnormal mitotic SAC
Parent terms: is a abnormal cell cycle checkpoint function; is a abnormal mitosis
